# aromatic-amino-acid:2-oxoglutarate transaminase activity

Organism: Dictyostelium discoideum
Source: Gene Ontology annotations
Aspect: molecular function
Evidence codes: IEA electronic annotation

Catalysis of the reaction: an L-alpha aromatic amino acid + 2-oxoglutarate = an aromatic oxo acid + L-glutamate.

Genes annotated directly (2):
- DDB_G0272014 (hypothetical protein): enables, IEA
- DDB_G0287711 (hypothetical protein): enables, IEA

Further genes annotated to more specific terms (1):
tat

Identifier: GO:0008793
Synonyms: aromatic amino acid aminotransferase activity; aromatic amino acid transferase activity; aromatic aminotransferase activity; aromatic-amino-acid:2-oxoglutarate aminotransferase activity
Parent terms: is a amino acid transaminase activity
Child terms with annotated genes: L-tyrosine:2-oxoglutarate transaminase activity (1)
